# SON (SON DNA and RNA binding protein)

Organism: Homo sapiens
Source: ChEA3 tissue library, urinary
Content: genes co-expressed with the factor in samples of this tissue

Co-expressed genes (300):
SYNJ1, PKNOX1, ZBTB21, LTN1, USP16, SCAF4, PRDM15, BACH1, SSR4P1, MCM3AP, SRSF9P1, HEMK2, DYRK1A, SLC5A3, SETD4, DNAJC28, C21orf140, AP000295.9, LRRC3, HLCS, EPCIP, ABCG1, AP000322.53, CH507-396I9.3, USP25,
GAPDHP16, HUNK, FAM3B, WDR4, DSCAM, IGSF5, IFNAR2, POLR2CP1, LOC102723475, DIP2A, DSCR8, DSTNP1, LCA5L, TRAPPC10, TMPRSS3, ITSN1, GRIK1, AL356585.1, AL356585.2, IL10RB, NCAM2, TTC3P1, IFNAR1, CLDN14, URB1,
S100B, OLIG1, RBMX2P1, CH507-9B2.9, EVA1C, UBASH3A, MAP3K7CL, TRPM2, RSPH1, SH3BGR, VPS26C, AP000275.65, C21orf91, RWDD2B, CH507-9B2.1, KCNE2, SIM2, AP001506.1, KCNE1, SMIM11, SNX19P3, PIGP, CHODL, YBEY, MSANTD2,
RBM11, PDE9A, DOP1B, PCBP3, SMIM11B, TMEM50B, PCNT, TCP10L, C2CD2, PDXK, TIAM1, KRTAP26-1, KRTAP27-1, MORC3, CH507-9B2.5, ETS2, RBPMSLP, ADARB1, BRWD1, JAM2, SPATA20P1, PRMT2, GABPA, IFNGR2, PAXBP1,
HSF2BP, PWP2, RPSAP64, GET1, EXOSC3, OLIG2, LLPHP2, DONSON, RP11-323I15.2, FBXW11, NRIP1, PCP4, RP11-432N13.2, ICOSLG, TEKT4P2, NEK4P1, CH507-9B2.4, AGPAT3, SOD1P3, CLIC6, RPS26P5, EIF4A1P8, RPL12P9, CYYR1, KRTAP13-6P,
MAPK6P3, GAPDHP14, TIMM9P2, POFUT2, UMODL1, BACE2, MRPL39, CBR3, CCT8P1, RIMKLBP1, BTF3P12, METTL21AP1, MIS18A, HSPA13, SLC19A1, RPS26P4, ATP5MFP1, FDX1P2, ITGB2, RP11-305O4.2, EXOSC3P1, DNMT3L, TMPRSS2, RPL18AP2, PCBP2P1,
HMGN1P2, CBR1, NLK, SPATC1L, SNRPGP4, BTG3, RP11-252I14.2, CFAP410, PSMG1, BP-2171C21.6, TEKT4, AL354822.1, AF165138.7, KCNJ15, RNGTTP1, C21orf58, RPS9P1, AP000275.64, SLC37A1, RP11-51E20.1, AF121897.4, NCSTNP1, MEMO1, MTCYBP21, TTC3,
MTRES1, USF1P1, SUMO3, RP11-438N5.2, ERG, ERLEC1P1, RPS5P2, MRPL51P2, RP11-382J24.2, DSCR4, RP11-139E19.2, ANKRD34C, CLDN8, AC004022.8, RP11-2H8.3, FBXW11P1, RP11-63A23.2, AIRE, HMGN1P36, BTF3P6, RIPPLY3, PSMD4P1, SLC25A15P5, KRTAP22-2, DPRXP5,
RPL3P1, GAPDHP61, EIF4A1P1, CFAP298, RP11-718M20.5, RIMKLBP2, NDE1P2, KRAS, SLX9, GATD3, UBE3A, AP000563.2, KRTAP8-2P, VDAC2P1, SLC25A15, ABCC13, PPM1D, H2AZP1, KRTAP20-1, H2AZP3, KRTAP19-8, PTTG1IP, RRP1, TUBAP1, SNRPGP13,
MRAP, ADAMTS5, RUNX1, RP11-340I6.6, RPL34P3, THUMPD1P1, RPS20P1, TMEM97P1, UBE2G2, KRTAP11-1, PCDHA12, RIMKLB, RPS5P3, AP001425.14, TSPEAR, RCAN1, MAPK6P2, H2BC1, MYL6P1, SLC6A6P1, SAMSN1, CH507-9B2.3, KRTAP21-2, RPL37P3, TPTE,
CYCSP41, CXADRP2, RPL23P2, RP11-454L9.2, MTND5P1, MTND6P21, AC019181.3, RNF6P1, KRTAP6-3, TCP10L2, ZNF299P, MRPS6, KRTAP7-1, KRTAP20-4, TIMM9, POLR2C, KRTAP6-1, TUBA3C, KRTAP25-1, KRTAP19-6, RRP1B, KRTAP20-3, CH507-152C13.3, AL662852.1, AL929561.1,
BX248413.1, CR388407.1, CR547123.1, CR933783.1, RPL37P4, CHAF1B, PPP1R2P2, KRTAP20-2, AP000244.11, RPL39P40, KRTAP21-3, TCP10L3, PRM1, BP-21201H5.1, RP11-520B13.8, BX072566.1, LIPI, DEFB123, RPL3P6, MX2, SNX19, KIAA0825, KRTAP24-1, THUMPD1, TNP1
